Gene list: oxidative phosphorylation
Species: Homo sapiens
Database: Harmonizome dataset GO Biological Process Annotations
Description: The phosphorylation of ADP to ATP that accompanies the oxidation of a metabolite through the operation of the respiratory chain. Oxidation of compounds establishes a proton gradient across the membrane, providing the energy for ATP synthesis. (Gene Ontology, GO_0006119)
Link: http://amigo.geneontology.org/amigo/term/GO:0006119
Set type: biological process
Association: gene-biological process associations from curated gene annotations
Measurement: association by literature curation

Genes (14):
- FXN (frataxin)
- ATP5F1C (ATP synthase F1 subunit gamma)
- UQCRH (ubiquinol-cytochrome c reductase hinge protein)
- MSH2 (mutS homolog 2)
- CHCHD10 (coiled-coil-helix-coiled-coil-helix domain containing 10)
- SURF1 (SURF1 cytochrome c oxidase assembly factor)
- MT-CO1 (mitochondrially encoded cytochrome c oxidase I)
- ATP5F1D (ATP synthase F1 subunit delta)
- UQCRB (ubiquinol-cytochrome c reductase binding protein)
- TEFM (transcription elongation factor, mitochondrial)
- UQCRC2 (ubiquinol-cytochrome c reductase core protein 2)
- AK2 (adenylate kinase 2)
- UQCRC1 (ubiquinol-cytochrome c reductase core protein 1)
- NIPSNAP2 (nipsnap homolog 2)
